# Brain Tumor, Primary

Organism: Homo sapiens
Source: DisGeNET, all sources
Class: Neoplastic Process

Score 0.3 or more (33):
MGMT, CCND1, CDKN2A, SOX2, ALK, CDK4, CYP2C9, DAPK1, HRAS, IL2, ITGB2, PCNA, PON1, PTCH1, RELA, S100B, SMO, SOD2, SPP1, TGFBR2, TGM2, VEGFA, IQGAP1, YAP1, IQGAP2,
SIRT1, FJX1, EML4, DLL1, DTX2, AMOT, HES5, NRARP

Score 0.1 to 0.3 (1):
TP53

Score below 0.1, mostly text-mined (88):
CD44 EGFR IDH1 MAP2K7 BRAF GABPA NFE2L2 APC CASP8 IDH2 MDM2 MLH1 MTHFR RAF1 ZHX2 ADAM8 AHR FAS FASLG ATF4 ATM BCL3 CASP9 CDK2 CTSB
NQO1 FHIT FOXO1 GH1 GJA1 GJB2 GRIN2B HSP90AA1 ICAM1 IL10 IL10RA ANOS1 LOX LRP1 MHS6 MTR MTRR MYCN NAP1L1 NT5E PDGFRA ABCB1 PIN1 PLG PMS2
PTX3 SMARCB1 SOX9 SOX10 STC1 SULT1A1 TIMP1 NKX2-1 TTF1 TWIST1 UCN UGT8 VDR XRCC1 PRDM2 RAD54L BHLHE40 ADAM19 TRIM24 NRP1 FUBP1 OPTN PDPN SMUG1 PDCD4
NENF ARID4B LRP1B HJURP RTN4 KIAA1549 BCAN LRRC4 PALS1 MIR21 XRCC6P5 MIR92B H3P10

UMLS: C0750974
